Relations of Homo sapiens SNORD118 in curated interaction databases, through Pathway Commons

SNORD118 interacts with PHAX (BioGRID) [PMID 15574332]; TRIM25 (BioGRID) [PMID 29117863].